Dorsal lateral ganglionic eminence precursor cell, Lateral ganglionic eminence
Homo sapiens, CellMarker 2.0

Papers: Interneuron origin and molecular diversity in the human fetal brain. Nature neuroscience 2021 (PMID 34737447)
Tissue: Lateral ganglionic eminence
Condition: normal

Marker genes (3):
- NRG1 (neuregulin 1): experiment (PMID 34737447)
- PAX6 (paired box 6): experiment (PMID 34737447)
- ETV1 (ETS variant transcription factor 1): experiment (PMID 34737447)
